# Prostate_Oudes05_33genes

Organism: Homo sapiens
Source: GeneSigDB
Tissue: Prostate
Study organism: Human
Platform: affy_U133Plus2
Source paper: PMID 16042785, tableS31

Additional File 3: C4-2 specific genes. Genes determined to be unique to C4-2 cells by Affymetrix signal and MPSS tpm.

Genes (32):
- STAG3L1 (STAG3 cohesin complex component like 1 (pseudogene))
- S100A10 (S100 calcium binding protein A10)
- RP11-35N6.1
- GPC3 (glypican 3)
- NEURL1 (neuralized E3 ubiquitin protein ligase 1)
- GCG (glucagon)
- CA9 (carbonic anhydrase 9)
- CTAG1B (cancer/testis antigen 1B)
- DENND2D (DENN domain containing 2D)
- DHRS3 (dehydrogenase/reductase 3)
- NR2F1 (nuclear receptor subfamily 2 group F member 1)
- CARD14 (caspase recruitment domain family member 14)
- ITM2A (integral membrane protein 2A)
- PHLDA1 (pleckstrin homology like domain family A member 1)
- KCNJ3 (potassium inwardly rectifying channel subfamily J member 3)
- TSLP (thymic stromal lymphopoietin)
- PHF11 (PHD finger protein 11)
- PDZK1IP1 (PDZK1 interacting protein 1)
- SPART (spartin)
- PCDH7 (protocadherin 7)
- CTAG2 (cancer/testis antigen 2)
- ENTPD5 (ectonucleoside triphosphate diphosphohydrolase 5)
- CYB5R2 (cytochrome b5 reductase 2)
- MYLK (myosin light chain kinase)
- ADAMTSL3 (ADAMTS like 3)
- TFR2 (transferrin receptor 2)
- PLD1 (phospholipase D1)
- CA1 (carbonic anhydrase 1)
- KISS1R (KISS1 receptor)
- RND3 (Rho family GTPase 3)
- ARG1 (arginase 1)
- ACSS1 (acyl-CoA synthetase short chain family member 1)
